nutrient uptake: increased (glutathione)
Saccharomyces cerevisiae S288C, Saccharomyces Genome Database phenotype annotations

Parent terms: is a nutrient uptake: increased

Genes whose perturbation gives this phenotype (1):
- OPT1 (oligopeptide transporter OPT1): reduction of function, classical genetics, pH 8.0 PMID:28389436
